Organism: Drosophila melanogaster
Source: FlyEnrichr library GO Biological Process GeneRIF Predicted zscore
Set type: genes predicted for the term from their co-expression with genes already linked to it

Genes (26):
AlaRS, beta-PheRS, Cpsf73, dos, emb, feo, Ge-1, Hira, Klp61F, krimp, mei-41, msk, mst, Naa15-16, Nup154, pav, pds5, PolH, Prat, rig, rod, Sec6, SMC1, Spc105R, Sym,
vig2

Gene set: mRNA transport (GO:0051028)
